Organism: Homo sapiens
Source: Harmonizome dataset Roadmap Epigenomics Histone Modification Site Profiles
Set type: histone modification site profile
Association: gene-histone modification site profile associations by modification of histone near gene in cell or tissue
Measurement: histone DNA-binding by ChIP-seq

Genes (2160):
AACS, AAGAB, AAK1, AARS1, AASDH, AASDHPPT, AASS, ABAT, ABCA11P, ABCA5, ABCA7, ABCB7, ABCB8, ABCB9, ABCC5, ABCD1, ABCD2, ABCD3, ABCD4, ABCE1, ABCG1, ABHD1, ABHD10, ABHD15, ABHD17B,
ABHD17C, ABHD5, ABHD6, ABI2, ABL1, ABL2, ABLIM2, ABRAXAS1, ACAA2, ACACA, ACAD10, ACAD11, ACAD9, ACADS, ACAP2, ACAP3, ACBD4, ACCS, ACER2, ACER3, ACO1, ACO2, ACOT13, ACOT4, ACOX1,
ACOX3, ACP1, ACP6, ACSL1, ACSL4, ACTR1A, ACTR3B, ACTR6, ACVR1, ACVR2A, ACYP2, ADAM10, ADAM15, ADAM17, ADAM8, ADAMTS6, ADAT2, ADAT3, ADCK1, ADCK5, ADCY3, ADGRF3, ADI1, ADNP2, ADRM1,
AEBP2, AFG1L, AFG3L2, AGBL2, AGBL3, AGBL5, AGER, AGGF1, AGMAT, AGPAT5, AGTPBP1, AHCTF1, AHCYL2, AHI1, AIDA, AIG1, AIM2, AIMP1, AIRIM, AK7, AK8, AK9, AKAP5, AKAP7, AKAP9,
AKR1B1, AKR7A2, AKT1S1, AKTIP, ALAS1, ALDH3A2, ALDH4A1, ALDH6A1, ALDOC, ALG10, ALG11, ALG12, ALG13, ALG6, ALKBH3, ALKBH4, ALKBH8, ALOX15P1, ALS2, AMACR, AMIGO1, AMOT, ANAPC1, ANAPC10, ANAPC16,
ANAPC4, ANAPC7, ANGEL1, ANKFY1, ANKH, ANKIB1, ANKMY2, ANKRA2, ANKRD13C, ANKRD13C-DT, ANKRD27, ANKRD28, ANKRD31, ANKRD36, ANKRD36B, ANKRD40, ANKRD42, ANKRD9, ANKS3, ANKS6, ANO10, ANO6, ANO9, ANTXR2, ANXA2R,
ANXA7, AP1AR, AP1G1, AP1S2, AP1S3, AP2A1, AP3B1, AP4S1, AP5M1, APBA3, APLP2, APOBEC3F, APOL6, APOO, APTX, ARAP1, ARB2A, ARFGAP2, ARFIP1, ARHGAP11A, ARHGAP18, ARHGAP19, ARHGAP19-SLIT1, ARHGAP21, ARHGAP26,
ARHGAP5, ARHGEF18, ARID3B, ARID4A, ARID5B, ARIH2, ARK2N, ARL1, ARL15, ARL2, ARL2-SNX15, ARL2BP, ARL4D, ARL5A, ARL5B, ARL6IP1, ARMC6, ARMC7, ARMCX4, ARMH1, ARRDC1, ARSA, ASAH2B, ASAP3, ASB16-AS1,
ASCC2, ASCC3, ASL, ASNS, ASPH, ASPHD2, ASPSCR1, ASXL2, ATAD1, ATAD3A, ATAD3B, ATF2, ATF6B, ATG10, ATG13, ATG14, ATG16L1, ATG2B, ATG4A, ATG4C, ATG4D, ATG9A, ATL3, ATP10D, ATP5F1A,
ATP5MC1, ATP5ME, ATP5MJ, ATP5PF, ATP5PO, ATP6AP1, ATP6AP2, ATP6V0B, ATP6V1F, ATP6V1H, ATP9B, ATPAF2, ATR, ATXN1, ATXN3, ATXN7L2, AUNIP, AUP1, AURKB, AVEN, AVPI1, AXDND1, B3GALNT2, B3GALT4, B9D1,
BABAM1, BAD, BANF1, BATF3, BBLN, BBOF1, BBS1, BBS12, BBS4, BBS5, BBS7, BBS9, BCAP31, BCAS2, BCAS3, BCAS4, BCAT2, BCKDHA, BCKDHB, BCL6B, BCL9, BET1L, BEX2, BEX4, BICD1,
BICDL1, BICDL3P, BIK, BLM, BLOC1S2, BLOC1S5, BLOC1S5-TXNDC5, BLOC1S6, BLVRA, BLVRB, BMP2K, BMPR1A, BMS1P4, BNIP3, BOD1, BORCS7, BORCS7-ASMT, BPHL, BPNT1, BRAP, BRCA1, BRCA2, BRCC3, BRD10, BRD8,
BRF2, BRI3, BRK1, BROX, BRPF3, BRWD1, BST2, BTAF1, BTBD10, BTBD7, BTBD8, BTD, BTF3L4, BZW2, C10orf88, C11orf24, C11orf58, C11orf91, C12orf60, C12orf75, C14orf119, C16orf95, C17orf75, C18ORF21, C19orf44,
C19orf47, C19orf48P, C19orf73, C1orf159, C1orf220, C1orf53, C1QBP, C1RL-AS1, C20orf96, C21orf91, C22orf23, C2orf15, C3orf62, C4orf33, C4orf46, C5orf63, C7orf25, C8orf33, C9orf163, C9orf85, CA11, CABIN1, CACTIN, CAGE1, CALCOCO1,
CALCOCO2, CALR3, CALU, CAMK1D, CAMSAP1, CAMSAP2, CAMTA1, CAND1, CAPN15, CAPN5, CAPRIN2, CARF, CARMIL3, CASC2, CASC3, CASP12, CASP3, CAST, CASTOR3P, CAT, CATSPERE, CBFA2T2, CBFB, CBL, CBY1,
CC2D2B, CCDC121, CCDC124, CCDC126, CCDC136, CCDC137, CCDC141, CCDC144BP, CCDC148, CCDC15, CCDC159, CCDC171, CCDC184, CCDC186, CCDC191, CCDC24, CCDC28A, CCDC28B, CCDC34, CCDC38, CCDC43, CCDC6, CCDC61, CCDC62, CCDC66,
CCDC7, CCDC82, CCDC83, CCDC87, CCDC88A, CCDC92, CCDC93, CCL20, CCNA2, CCNB1, CCNB1IP1, CCNB2, CCNC, CCNF, CCNJ, CCNK, CCNQ, CCPG1, CCS, CCT2, CCT5, CCT6A2P, CCT6A3P, CCT6B, CD226,
CD27, CD2AP, CD3G, CD59, CD7, CD70, CD72, CD83, CD99L2, CDC20, CDC23, CDC25A, CDC37, CDC37L1, CDC42EP4, CDC6, CDCA2, CDIP1, CDK1, CDK11A, CDK11B, CDK19, CDK5RAP2, CDK7, CDK8,
CDKAL1, CDKL2, CDKL5, CDKN1B, CDKN1C, CDKN2A, CDKN2B-AS1, CDPF1, CDS1, CDT1, CEACAM1, CEBPE, CEBPG, CEBPZ, CENATAC, CENPA, CENPB, CENPE, CENPH, CENPK, CENPO, CENPQ, CENPS, CENPS-CORT, CENPU,
CENPW, CEP104, CEP126, CEP131, CEP135, CEP162, CEP170, CEP19, CEP192, CEP20, CEP250, CEP290, CEP295, CEP70, CEP72, CEP76, CEP89, CERS4, CERT1, CETN3, CETN4P, CFAP119, CFAP126, CFAP20DC, CFAP410,
CFAP52, CFAP53, CFAP57, CFAP70, CFAP92, CFAP97, CFL1, CFL1P1, CGN, CGRRF1, CHAC1, CHAF1B, CHAMP1, CHCHD10, CHCHD5, CHCHD7, CHD1L, CHD4, CHD6, CHEK1, CHFR, CHIC1, CHLSN, CHMP1A, CHMP1B,
CHPT1, CHSY1, CHTF18, CHTF8, CHUK, CHURC1, CHURC1-FNTB, CIAO3, CIART, CINP, CIP2A, CIPC, CISD2, CIT, CITED4, CKAP4, CLASP2, CLHC1, CLIC4, CLINT1, CLN5, CLN6, CLN8, CLP1, CLPB,
CLPX, CLYBL, CMAS, CMPK1, CMPK2, CMSS1, CMTM4, CNIH1, CNIH4, CNNM2, CNOT10, CNOT4, CNP, CNPY2, COA3, COA4, COA6, COA7, COG4, COG6, COG7, COIL, COMMD1, COMMD10, COMMD4,
COMMD8, COPG1, COPS4, COPS5, COPZ1, COQ3, COQ4, COQ7, COQ8B, CORO1C, COX10, COX14, COX15, COX16, COX4I1, COXFA4, CPAP, CPD, CPLANE1, CPNE8, CPPED1, CPSF3, CPSF4, CRABP2, CRADD,
CRAT, CREB3L4, CREBL2, CREG1, CRELD1, CRELD2, CRIPT, CRK, CRPPA, CRTC1, CRTC2, CRYL1, CRYZ, CSNK1G3, CSNK2A1, CSRP1, CSTPP1, CTH, CTNNAL1, CTNNBL1, CTRB1, CTSO, CTSS, CTSW, CTU1,
CUL1, CUL3, CUTC, CWC22, CWF19L2, CXADR, CYB561A3, CYB5A, CYB5B, CYB5R1, CYCS, CYP2U1, CYP4V2, CYP51A1, CYRIB, CYSTM1, CZIB, D2HGDH, DACT3, DAGLB, DAP, DAPP1, DARS1, DBF4, DBF4B,
DBT, DCAF10, DCAF17, DCAF6, DCBLD2, DCDC1, DCP1B, DCPH1, DCTD, DCTN5, DCTN6, DCUN1D1, DCUN1D5, DDIAS, DDX1, DDX11, DDX11L2, DDX12P, DDX20, DDX23, DDX28, DDX42, DDX50, DDX51, DDX52,
DDX55, DDX60L, DEGS1, DEMA1, DENND1B, DENND2C, DENND4A, DENND5A, DENND6B, DEPDC1, DEPDC1B, DEPDC5, DEPTOR, DERL3, DET1, DEXI, DFFB, DGCR6, DGCR6L, DGKD, DGKH, DHDH, DHFR, DHFR2, DHRS11,
DHRS4, DHRS4L1, DHRS7B, DHTKD1, DHX33, DHX35, DHX40, DHX57, DHX58, DIAPH2, DIS3L, DISP1, DLAT, DMAC2, DMXL2, DNA2, DNAAF2, DNAAF4-CCPG1, DNAAF5, DNAAF8, DNAH3, DNAH6, DNAI7, DNAJB1, DNAJB9,
DNAJC10, DNAJC13, DNAJC21, DNAJC24, DNAJC25, DNAJC25-GNG10, DNAJC30, DNASE1L1, DNM3, DNMBP, DNPEP, DOCK7, DOCK8, DOCK9, DOK4, DOT1L, DPAGT1, DPCD, DPF3, DPH2, DPH6, DPY19L2P2, DPY19L3, DPY19L4, DPY30,
DRAM1, DRAM2, DRC4, DRC8, DRG2, DSCC1, DSN1, DSTYK, DTD1, DTD2, DTNB, DTWD2, DTX1, DTYMK, DUS2, DUS3L, DUSP1, DUSP10, DUSP12, DUSP18, DUSP3, DUSP6, DUSP8, DUT, DVL1,
DYM, DYNC1LI1, DYNC2LI1, DYNLRB1, DYNLRB2, DYNLT3, E2F1, E2F5, E2F6, EBNA1BP2, EBPL, ECHDC1, ECHS1, ECI1, ECI2, ECSIT, EDC3, EDEM2, EEF1AKMT3, EEF1DP3, EEF1E1, EEF1E1-BLOC1S5, EEF2KMT, EEIG2, EFCAB6,
EFHC1, EFHC2, EFHD1, EFNA4, EFNB1, EFTUD2, EGR1, EID1, EIF1AY, EIF2AK3, EIF2B1, EIF2B3, EIF2B5, EIF2S3, EIF3B, EIF3H, EIF3J, EIF4EBP1, EIF5A2, EIF6, ELAC1, ELAPOR2, ELK1, ELMOD2, ELMOD3,
ELOF1, ELP2, ELP4, EMC10, EMC3, EMC6, EMC7, EMC8, EME1, EML5, EMP1, ENDOD1, ENG, ENKUR, ENO4, ENOPH1, ENOSF1, ENOX2, ENPP4, ENTPD5, ENTPD6, ENY2, EPB41L5, EPC2, EPCIP-AS1,
EPHA4, EPHB6, EPN1, EPS8, EPSTI1, ERAL1, ERAP2, ERBB3, ERC1, ERCC1, ERCC4, ERCC6, ERCC6L2-AS1, ERCC8, ERH, ERI1, ERI2, ERLIN1, ERMAP, ERMARD, ERP27, ERP44, ERV3-1, ESCO2, ESD,
ESF1, ESR2, ESS2, ETFDH, ETNK2, EXO5, EXOC3, EXOC3-AS1, EXOC4, EXOC5, EXOC6B, EXOC7, EXOSC7, EXPH5, EXT1, EXT2, EXTL3, EYA3, EZH1, EZH2, F11R, F2R, F2RL1, F5, FAAP24,
FAF2, FAHD1, FAM111B, FAM135A, FAM153CP, FAM156A, FAM161A, FAM161B, FAM162A, FAM185A, FAM20B, FAM216A, FAM220A, FAM222B, FAM227B, FAM229B, FAM24B, FAM24B-CUZD1, FAM3A, FAM43A, FAM47E, FAM50A, FAM53A, FAM66B, FAM66C,
FAM76A, FAM86C1P, FAM86DP, FAM86EP, FAM86FP, FAM89A, FAN1, FANCA, FANCB, FANCG, FARP2, FASN, FBF1, FBH1, FBXL18, FBXL19-AS1, FBXL6, FBXO11, FBXO21, FBXO30, FBXO41, FBXO6, FBXW9, FCHO2, FCSK,
FDX2, FECH, FEM1A, FEZ2, FHIP1A, FHIP2A, FHIT, FHL1, FIG4, FKBP2, FKBP3, FKBP5, FLCN, FLJ30679, FLJ36777, FLYWCH2, FNDC3A, FNIP1, FNIP2, FOSL1, FOSL2, FOXK2, FOXN3, FOXP1, FOXRED1,
FOXRED2, FPGT, FPGT-TNNI3K, FRG1, FRG1BP, FRMD6-AS1, FRYL, FSIP1, FTCDNL1, FTO, FUBP3, FUNDC1, FUT4, FXYD2, FZD3, GAA, GAB2, GADD45G, GALC, GALE, GALNS, GALNT11, GALNT4, GALNT7, GARIN5A,
GARRE1, GART, GAS5, GATB, GBE1, GBP2, GCA, GCFC2, GCLM, GCSH, GDAP1, GDAP2, GDE1, GEMIN4, GEMIN6, GEMIN8, GEMIN8P4, GFM1, GFOD2, GFPT1, GGA1, GGCT, GGCX, GGH, GID4,
GIMAP8, GINM1, GINS3, GIPR, GIT1, GK, GK5, GLB1L3, GLCE, GLI4, GLMN, GLMP, GLYR1, GM2A, GMCL1, GMDS, GMEB1, GMPPA, GMPS, GNA12, GNAI3, GNAZ, GNL3, GNL3L, GNPDA2,
GNPNAT1, GNPTAB, GNPTG, GNS, GOLGA2, GOLGA8B, GOLGB1, GOLM2, GOLT1B, GOPC, GOT1, GOT2, GPALPP1, GPAM, GPATCH2, GPD1L, GPHN, GPHRA, GPHRB, GPN3, GPR107, GPR135, GPR137C, GPR180, GPR3,
GPR63, GPX1, GRIPAP1, GRN, GSAP, GSK3A, GSTA4, GSTCD, GSTM4, GSTP1, GSTZ1, GTF2F1, GTF2H3, GTF3C3, GTF3C6, GTPBP10, GTPBP4, GTSE1-DT, GUSBP4, GYG1, GYS1, GZMM, H2AC20, H2AC6, H2BC10,
H2BC18, H2BC21, H2BC4, H3C11, H3C7, H4C12, H6PD, HABP4, HACD3, HACE1, HACL1, HADHA, HADHB, HAGH, HAR1B, HARBI1, HASPIN, HAUS1, HAUS3, HAUS6, HAUS7, HAUS8, HBP1, HCG25, HDAC1,
HDAC11, HDAC3, HDAC5, HDAC8, HDDC2, HDDC3, HDGFL2, HDHD2, HDHD5-AS1, HEATR5A, HEBP2, HECTD1, HECTD4, HELQ, HELZ, HELZ2, HEMK2, HERC5, HERC6, HEXB, HFE, HIBADH, HIGD2A, HIGD2B, HINT2,
HIP1, HIRA, HLA-H, HLA-L, HLTF, HMBOX1, HMBS, HMG20A, HMG20B, HMGB2, HMGCL, HMGCR, HMGCS1, HMGN2, HMGN4, HMMR, HNRNPD, HNRNPDL, HOOK1, HOOK3, HOXB2, HOXB4, HPCAL4, HPGD, HPSE,
HRH2, HROB, HS1BP3, HSBP1L1, HSD11B1, HSD11B1L, HSD17B10, HSD17B14, HSD17B4, HSD17B7, HSDL2, HSF2, HSP90AA1, HSPA13, HSPA2, HSPA4, HSPA6, HSPB6, HSPH1, HTATIP2, HTT, HTT-AS, HVCN1, HYI, IAH1,
IBA57, IBTK, ICA1L, ICAM1, ICAM3, ICMT, ID1, ID2, IDE, IDH3A, IDH3G, IFI27L2, IFI30, IFI44L, IFIH1, IFIT2, IFITM2, IFNLR1, IFRD2, IFT140, IFT172, IFT22, IFT25, IFT27, IFT52,
IFT57, IFT74, IFT81, IFT88, IGBP1, IGF1R, IGHMBP2, IL12A, IL15, IL2, IL23A, IL4I1, IMMP2L, IMP4, INAFM1, ING2, ING4, INKA2, INO80, INO80C, INPPL1, INSIG2, INTS10, INTS12, INTS15,
INTS9, INVS, IP6K2, IPMK, IPO9, IPPK, IQCC, IQCH, IQUB, IRAG1-AS1, IRAK1BP1, IRAK2, IRF2, IRGM, ISCA2, ISOC1, ITCH, ITGA1, ITGA3, ITGAV, ITGB1BP1, ITPA, ITPKC, ITSN2, JMJD1C,
JOSD2, JPT2, JPX, JRK, JRKL, JUN, KANK3, KAT2A, KAT8, KATNBL1, KAZALD1, KBTBD3, KCMF1, KCNQ1OT1, KCTD10, KCTD12, KCTD17, KCTD18, KCTD21, KCTD5, KCTD6, KDM1B, KDM4A, KDM4B, KDM5D,
KDM6B, KDM8, KGD4, KHDC1, KIAA0232, KIAA0319, KIAA0586, KIAA0825, KIAA0930, KIAA1143, KIAA1958, KICS2, KIDINS220, KIF15, KIF18A, KIF18B, KIF1B, KIF20A, KIF21A, KIF23, KIF24, KIF27, KIF3C, KIFAP3, KIZ,
KLC1, KLF11, KLHDC1, KLHDC10, KLHDC7B, KLHDC9, KLHL12, KLHL28, KLHL3, KLHL32, KLHL7, KMT2C, KPNA4, KPNA5, KRIT1, KTI12, LACTB, LAMP1, LAMP3, LAMTOR1, LAMTOR2, LAMTOR4, LANCL1, LAPTM4A, LARP1B,
LARP7, LARS1, LCMT2, LCORL, LDAH, LENG9, LEO1, LEPROT, LETM1, LGALS1, LGALS17A, LGALS3, LGALS9, LGMN, LHFPL1, LHPP, LIMD2, LIMK2, LIMS1, LIN52, LIN7B, LINC00235, LINC00265, LINC00467, LINC00471,
LINC00652, LINC01465, LIPA, LIPT2, LLGL1, LLGL2, LLPH, LMAN1, LMBRD1, LMBRD2, LMF2, LMNA, LMTK2, LNP1, LNPK, LOC100129518, LOC100130298, LOC100130451, LOC100130950, LOC100130987, LOC100131347, LOC100132352, LOC100132891, LOC100270804, LOC100287015,
LOC100287944, LOC100288069, LOC100289361, LOC100289495, LOC100289561, LOC100505658, LOC100505666, LOC100506804, LOC100507373, LOC100507462, LOC100507501, LOC100630923, LOC154761, LOC155060, LOC220729, LOC257396, LOC283922, LOC284080, LOC285074, LOC339803, LOC339874, LOC344967, LOC389705, LOC391322, LOC399815,
LOC440461, LOC441242, LOC554206, LOC642361, LOC642846, LOC642852, LOC643770, LOC644961, LOC645513, LOC652276, LOC728024, LOC728392, LOC728613, LOC729506, LOC81691, LONRF1, LPIN2, LPP, LPP-AS2, LRATD2, LRCH1, LRIF1, LRP11, LRP12, LRP6,
LRPAP1, LRR1, LRRC1, LRRC28, LRRC47, LRRC58, LRRC61, LRRC73, LRRFIP2, LRRIQ3, LRWD1, LSG1, LSM10, LSM6, LTA4H, LY96, LYPLA1, LYPLAL1, LYRM4, LYRM9, LZIC, LZTFL1, LZTR1, LZTS2, MACF1,
MACIR, MACROD1, MAF1, MAGED1, MAGEF1, MAGEH1, MAN1B1, MAN2B2, MAN2C1, MANBA, MANBAL, MANEA, MANSC1, MAP1LC3B2, MAP3K21, MAP3K4, MAP3K7, MAP3K9, MAP4K1, MAP4K3, MAP7D1, MAP9, MAPDA, MAPK1, MAPK6,
MAPKAPK5, MAPKBP1, MAPRE3, MAPT, MARCHF2, MARCHF5, MARCKSL1, MASTL, MATCAP1, MATR3, MAU2, MBD3, MBIP, MBNL3, MBTD1, MBTPS1, MBTPS2, MCCC2, MCF2L, MCF2L-AS1, MCF2L2, MCM10, MCM2, MCM3AP-AS1, MCM4,
MCM5, MCM8, MCMDC2, MCOLN1, MCPH1, MCRIP1, MCUR1, MDGA1, ME2, MECR, MED11, MED13L, MED23, MED25, MED29, MED30, MED31, MED6, MEF2A, MELK, MELTF-AS1, MEOX1, METAP1, METAP1D, METAP2,
METTL1, METTL13, METTL15, METTL16, METTL21A, METTL22, METTL26, METTL2A, METTL2B, METTL3, METTL4, METTL9, MEX3B, MFGE8, MFN1, MFSD1, MFSD2A, MGC12916, MGMT, MGST3, MIB2, MICAL2, MICU1, MICU2, MICU3,
MID2, MIDN, MIER3, MINDY3, MIPEP, MIR1181, MIR1207, MIR1248, MIR185, MIR1976, MIR2110, MIR22, MIR3142, MIR3155A, MIR3178, MIR3649, MIR3667HG, MIR3680-1, MIR3928, MIR4278, MIR4298, MIR4322, MIR4466, MIR4470, MIR4710,
MIR4715, MIR4738, MIR4741, MIR4757, MIR4767, MIR4795, MIR596, MIR648, MIR9-1, MIR933, MIRLET7A1, MIRLET7I, MIS12, MIS18A, MKRN2, MKRN3, MKS1, MLF1, MMAA, MMGT1, MMUT, MNAT1, MOAP1, MOB1B, MOB3A,
MOB4, MOCS2, MON2, MORC2-AS1, MORN2, MORN5, MOSMO, MOSPD1, MOSPD2, MOV10, MPC1, MPP1, MPP2, MPPE1, MPV17, MPZL1, MPZL3, MRNIP, MROH8, MRPL11, MRPL12, MRPL13, MRPL17, MRPL2, MRPL21,
MRPL27, MRPL32, MRPL37, MRPL39, MRPL4, MRPL43, MRPL45, MRPL45P2, MRPL52, MRPS14, MRPS16, MRPS18C, MRPS2, MRPS22, MRPS23, MRPS24, MRPS27, MRPS28, MRPS30, MRPS35, MRPS9, MRTFA, MRTFB, MSANTD2, MSANTD4,
MSH2, MSI2, MSRA, MSRB1, MSRB2, MSTO1, MSTO2P, MT1E, MT1F, MT1X, MTBP, MTCH2, MTERF2, MTF1, MTFR1, MTG2, MTHFD1, MTHFD1L, MTHFD2L, MTHFSD, MTIF2, MTMR10, MTMR12, MTMR8, MTMR9,
MTURN, MTX1, MTX2, MVB12A, MVD, MVK, MYBL1, MYCBP, MYCBP2, MYD88, MYL6B, MYLK-AS1, MYO19, MYO1D, MYO1G, MYO9A, MYO9B, MYPOP, NAA30, NAA38, NAA40, NAA60, NAB1, NACC1, NAIF1,
NANP, NAP1L2, NAP1L5, NAPB, NAPRT, NARS2, NAT10, NATD1, NAXE, NBAS, NBR1, NBR2, NCAPD3, NCAPH, NCBP1, NCF4, NCKAP1L, NCKIPSD, NCOA5, NCOR2, NDC80, NDFIP2, NDRG3, NDUFA12, NDUFA13,
NDUFA6, NDUFA8, NDUFA9, NDUFAF1, NDUFAF2, NDUFAF4, NDUFAF5, NDUFAF7, NDUFB2, NDUFB9, NDUFS5, NDUFS7, NDUFV3, NEDD4, NEIL2, NEK10, NEK4, NELFA, NENF, NEO1, NETO2, NFATC3, NFIC, NFKBIB, NFU1,
NFXL1, NFYB, NGDN, NGRN, NHLRC2, NICN1, NIFK, NIPAL3, NIPSNAP1, NIPSNAP2, NIPSNAP3A, NIPSNAP3B, NISCH, NIT2, NKD1, NKRF, NLRC3, NLRX1, NMD3, NME9, NMNAT1, NNT, NOC2L, NOC4L, NOD1,
NOL10, NOL11, NOL9, NOM1, NOP10, NOP14, NOP16, NOP2, NOTCH2, NPHP3, NPHP3-ACAD11, NPL, NPRL3, NQO1, NR2C1, NR2C2, NR4A3, NRBP2, NRDC, NRDE2, NRF1, NRIP1, NSMAF, NSMCE1, NSMCE3,
NSMCE4A, NSUN3, NSUN5, NT5C3B, NTHL1, NTPCR, NUB1, NUBPL, NUCB2, NUDC, NUDCD1, NUDCD2, NUDT16, NUDT2, NUDT21, NUDT3, NUDT7, NUDT8, NUFIP1, NUMBL, NUP133, NUP85, NUP88, NUP93, NUS1,
NUSAP1, NXPE3, OAS3, OAT, OAZ3, OCIAD1, ODF2, OGFOD1, OGFOD3, OPA1, OPA3, OPN3, OPTN, OR1F2P, OR4D1, ORC1, ORC2, ORC3, ORC5, ORC6, OSBPL11, OSBPL1A, OSBPL2, OSBPL3, OSBPL7,
OSCP1, OSER1, OSGEPL1, OST4, OSTC, OTUD6B, OXCT1, OXLD1, OXNAD1, OXSR1, P2RX5, P2RX5-TAX1BP3, P2RY8, P3H4, P4HA1, PAAF1, PABIR3, PABPC1L, PAF1, PAICS, PAIP2B, PAK1, PAK1IP1, PALB2, PALS2,
PAN3-AS1, PANK3, PAOX, PAPSS1, PAQR3, PARD6B, PARL, PARP16, PARP2, PARP3, PARS2, PAXBP1, PAXIP1, PAXX, PBRM1, PBX4, PC, PCBD2, PCCA, PCCB, PCED1A, PCGF6, PCK2, PCSK4, PCSK5,
PDCD1LG2, PDCD6, PDCD6IP, PDCD7, PDE5A, PDE6D, PDHA1, PDLIM2, PDLIM5, PDLIM7, PDRG1, PDSS1, PDSS2, PDXDC1, PDXDC2P, PDXP, PEBP1, PELI1, PELO, PEMT, PEPD, PER2, PEX11A, PEX11G, PEX13,
PEX3, PEX7, PFDN1, PFKFB2, PFKM, PGAM5, PGAP1, PGAP2, PGAP3, PGBD2, PGBD4, PGD, PGGT1B, PGLS, PGM2, PGM3, PGRMC1, PHACTR4, PHB1, PHC1, PHETA1, PHETA2, PHF14, PHF20, PHF5A,
PHIP, PHKA2, PHKG2, PI4K2A, PI4KA, PIAS3, PIAS4, PIBF1, PICK1, PIGA, PIGB, PIGC, PIGF, PIGK, PIGP, PIGU, PIGW, PIGX, PIGY, PIK3AP1, PIK3R3, PIK3R4, PIKFYVE, PIMREG, PIN1,
PIN4, PITHD1, PITPNA, PITPNB, PITPNM1, PITRM1, PKMYT1, PKN1, PKP4, PLA2G12A, PLA2G4C, PLAGL1, PLBD2, PLCD3, PLCXD1, PLD3, PLEK, PLEKHA1, PLEKHA8, PLEKHA8P1, PLEKHG1, PLEKHM3, PLEKHN1, PLIN3, PLK2,
PLK4, PLOD1, PLPP1, PLSCR1, PLXNA2, PLXNC1, PM20D1, PM20D2, PMEPA1, PML, PMM1, PMM2, PMPCB, PMS1, PMS2P5, PNPLA4, PNPO, PNPT1, PNRC1, POC1A, POFUT2, POGK, POLB, POLDIP2, POLE,
POLE4, POLH, POLL, POLM, POLQ, POLR2F, POLR2H, POLR2I, POLR2J3, POLR2J4, POLR2K, POLR3C, POLR3F, POLR3H, POLR3K, POM121, POMGNT2, POMP, POMT2, POMZP3, PON2, POP1, PORCN, PPA1, PPAT,
PPFIA1, PPFIA3, PPFIBP1, PPFIBP2, PPIB, PPID, PPIEL, PPM1B, PPM1F, PPM1G, PPM1J, PPME1, PPP1R2, PPP2CB, PPP2R3B, PPP2R3C, PPP2R5B, PPP2R5E, PPWD1, PRC1, PRCC, PRDM10, PRDM10-DT, PRDM15, PRDX3,
PRDX5, PREPL, PRKN, PRORP, PRXL2A, PSMA3-AS1, PSME3IP1, PTPA, PUDP, QNG1, QTGAL, RADX, RAMAC, RETREG1, RETREG3, REX1BD, RIDA, RIMOC1, RTL6, RTL8A, RTL8C, SAXO6, SGF29, SHFL, SHLD1,
SLC66A1, SLC66A3, SLC67A2, SLC71A2, SLC71A3P, SLF1, SMIM26, SNU13, SPEN-AS1, SPINDOC, SPMIP4, SPOUT1, SPRING1, STMP1, SVBP, TASOR2, TENT5A, TIMM29, TMEM250, TOP6BL, TRIR, TSLIG3C, TWNK, USF3, UTP4,
VCF2, VPS35L, VPS50, WASHC2A, WASHC2C, WDCP, XTBD1, YWHAH-AS1, ZFTRAF1, ZNG1A

Gene list: H3K27ac_CD4+ CD25- CD45RO+ Memory Primary Cells
